abnormal Kupffer cell morphology
Mus musculus, Mouse Genome Informatics, Mammalian Phenotype annotations of single-gene genotypes

any structural anomaly of the phagocytic macrophages residing on the luminal surface of the hepatic sinusoids

Identifier: MP:0008114
Synonyms: abnormal Kupffer's cell
Parent terms: is a abnormal macrophage morphology; is a abnormal liver sinusoid morphology

Genes whose perturbation gives this phenotype (21):
- Slc25a17 (solute carrier family 25 (mitochondrial carrier, peroxisomal membrane protein), member 17): Slc25a17<Gt(XB686)Byg>/Slc25a17<Gt(XB686)Byg> PMID:32266253
- Foxo6 (forkhead box O6): Foxo6<tm1(KOMP)Vlcg>/Foxo6<tm1(KOMP)Vlcg> PMID:25944898
- Ccr5 (C-C motif chemokine receptor 5): Ccr5<tm1Kuz>/Ccr5<tm1Kuz> PMID:19603542
- Ctbs (chitobiase): Ctbs<tm1Tbec>/Ctbs<tm1Tbec> PMID:22465033
- Ngfr (nerve growth factor receptor (TNFR superfamily, member 16)): Ngfr<tm1Jae>/Ngfr<tm1Jae> PMID:17395831
- Gba1 (glucosylceramidase beta 1): Gba1<tm1Rlp>/Gba1<tm1Rlp> PMID:11994410
- Man2b1 (mannosidase 2, alpha B1): Man2b1<tm1Psa>/Man2b1<tm1Psa> PMID:10400983
- Manba (mannosidase, beta A, lysosomal): Manba<tm1Khf>/Manba<tm1Khf> PMID:16377659
- Lipa (lipase A, lysosomal acid type): Lipa<tm1Hodu>/Lipa<tm1Hodu> PMID:11290820
- Uaca (uveal autoantigen with coiled-coil domains and ankyrin repeats): Uaca<tm1Kiy>/Uaca<tm1Kiy> PMID:19637241
- Zdhhc13 (zinc finger, DHHC domain containing 13): Zdhhc13<skc4>/Zdhhc13<skc4> PMID:20548961
- Glmp (glycosylated lysosomal membrane protein): Glmp<Gt(P084H04)Wrst>/Glmp<Gt(P084H04)Wrst> PMID:24487409
- Prkag1 (protein kinase, AMP-activated, gamma 1 non-catalytic subunit): Prkag1<tm1.2Mfor>/Prkag1<tm1.2Mfor> PMID:20881209
- Hgsnat (heparan-alpha-glucosaminide N-acetyltransferase): Hgsnat<tm1a(EUCOMM)Wtsi>/Hgsnat<tm1a(EUCOMM)Wtsi> PMID:27491071
- Entpd5 (ectonucleoside triphosphate diphosphohydrolase 5): Entpd5<tm1Rre>/Entpd5<tm1Rre> PMID:19176496
- Naglu (alpha-N-acetylglucosaminidase (Sanfilippo disease IIIB)): Naglu<tm1Efn>/Naglu<tm1Efn> PMID:10588735
- Cp (ceruloplasmin): Cp<tm1Yos>/Cp<tm1Yos> PMID:12393173
- Ccr1 (C-C motif chemokine receptor 1): Ccr1<tm1Gao>/Ccr1<tm1Gao> PMID:19603542
- Rfx5 (regulatory factor X, 5 (influences HLA class II expression)): Rfx5<tm1.1Ifo>/Rfx5<tm1.1Ifo> PMID:9491996
- Neu1 (neuraminidase 1): Neu1<a>/Neu1<a> PMID:19217813; Neu1<tm1Adz>/Neu1<tm1Adz> PMID:12023988
- Csf1 (colony stimulating factor 1 (macrophage)): Csf1<op>/Csf1<op> PMID:1887865; Csf1<tm1.2Sabw>/Csf1<tm1.2Sabw> PMID:21958845
